Organism: Mus musculus
Source: Alliance of Genome Resources curated wild-type expression
Aspect: anatomical structure

Genes expressed here (36):
- Dnmt1 (DNA methyltransferase 1): (TS27, RNA in situ); (TS26, RNA in situ); 3 more
- Frzb (frizzled-related protein): (TS25, RNA in situ); (TS25, RNA in situ) PMID:21905163
- Wnt5a (WNT family member 5A): (TS25, RNA in situ)
- Ror2 (receptor tyrosine kinase-like orphan receptor 2): (TS25, RNA in situ); (TS25, RNA in situ) PMID:21905163
- Bmp2 (bone morphogenetic protein 2): (TS25, RNA in situ); (TS25, RNA in situ) PMID:21905163
- Wdr77 (WD repeat domain 77): (TS25, RNA in situ); (TS25, RNA in situ) PMID:21905163
- Snai1 (snail family zinc finger 1): (TS25, RNA in situ); (TS25, RNA in situ) PMID:21905163
- Wnt9a (WNT family member 9A): (TS25, RNA in situ)
- Ilf3 (interleukin enhancer binding factor 3): (TS25, RNA in situ); (TS25, RNA in situ) PMID:21905163
- Kdm1a (lysine (K)-specific demethylase 1A): (TS25, RNA in situ); (TS25, RNA in situ) PMID:21905163; 3 more
- Axin2 (axin 2): (TS25, RNA in situ)
- Dnmt3a (DNA methyltransferase 3A): (TS24, RNA in situ); (TS26, RNA in situ); 3 more
- Foxf1 (forkhead box F1): (TS25, RNA in situ); (TS25, RNA in situ) PMID:21905163
- Lrp6 (low density lipoprotein receptor-related protein 6): (TS25, RNA in situ) PMID:21905163
- Rspo1 (R-spondin 1): (TS25, RNA in situ)
- Gata2 (GATA binding protein 2): (TS25, RNA in situ) PMID:21905163; (TS25, RNA in situ)
- Pelo (pelota mRNA surveillance and ribosome rescue factor): (TS25, RNA in situ) PMID:21905163; (TS25, RNA in situ)
- Wnt5b (WNT family member 5B): (TS25, RNA in situ)
- Actg2 (actin, gamma 2, smooth muscle, enteric): (TS25, RNA in situ)
- Srd5a2 (steroid 5 alpha-reductase 2): (TS25, RNA in situ); (TS25, RNA in situ) PMID:21905163; 2 more
- Rnf187 (ring finger protein 187): (TS25, RNA in situ) PMID:21905163; (TS25, RNA in situ)
- Kit (Kit proto-oncogene receptor tyrosine kinase): (TS25, RNA in situ); (TS25, RNA in situ) PMID:21905163
- Snai2 (snail family zinc finger 2): (TS25, RNA in situ); (TS25, RNA in situ) PMID:21905163
- Wif1 (Wnt inhibitory factor 1): (TS27, RNA in situ); (TS25, RNA in situ); 3 more
- Ddr2 (discoidin domain receptor family, member 2): (TS25, RNA in situ) PMID:21905163; (TS25, RNA in situ)
- Bmi1 (Bmi1 proto-oncogene, polycomb ring finger): (TS25, RNA in situ) PMID:21905163; (TS25, RNA in situ)
- Lef1 (lymphoid enhancer binding factor 1): (TS25, RNA in situ) PMID:21905163; (TS25, RNA in situ)
- Twist2 (twist basic helix-loop-helix transcription factor 2): (TS24, RNA in situ); (TS25, RNA in situ); 1 more
- Ror1 (receptor tyrosine kinase-like orphan receptor 1): (TS25, RNA in situ) PMID:21905163
- Wnt3a (WNT family member 3A): (TS25, RNA in situ)
- Rspo4 (R-spondin 4): (TS25, RNA in situ)
- Zeb2 (zinc finger E-box binding homeobox 2): (TS25, RNA in situ); (TS25, RNA in situ) PMID:21905163
- Dnmt3b (DNA methyltransferase 3B): (TS26, RNA in situ); (TS24, RNA in situ)
- Wt1 (WT1 transcription factor): (TS25, RNA in situ) PMID:21905163; (TS25, RNA in situ)
- Etv1 (ets variant 1): (TS25, RNA in situ); (TS25, RNA in situ) PMID:21905163
- Wnt2b (wingless-type MMTV integration siteWNT): (TS25, RNA in situ)

Structure: lamina propria of ejaculatory duct
Identifier: EMAPA:32270
Parent terms: is a male lower urogenital tract mesenchyme; part of ejaculatory duct
